Organism: Homo sapiens
Source: Harmonizome dataset HMDB Metabolites of Enzymes
Set type: metabolite
Association: protein-metabolite associations by manual literature curation
Measurement: association by literature curation

Genes (34):
SLC27A1 MOGAT3 APOE MOGAT2 PNPLA4 MTTP CD36 PNLIPRP1 CPT1A PNPLA3 LIPG CETP APOB PLB1 CPT2 CES1 LPL PNLIP LIPF CEL LIPE LIPA APOA1 CPT1B P4HB
APOA5 APOC3 LIPC DGAT1 PNLIPRP2 MOGAT1 MGLL APOA4 DGAT2

Gene set: TG(14:1(9Z)/20:3n6/20:1(11Z))
Link: http://www.hmdb.ca/metabolites/HMDB48142
